FBXL9P (Homo sapiens): relations recorded in curated interaction databases

FBXL9P interacts with ADAMTSL4 (BioGRID) [PMID 25416956]; AMBRA1 (BioGRID) [PMID 26186194]; ARAP3 (BioGRID) [PMID 33961781]; CCZ1 (BioGRID) [PMID 33961781]; CCZ1B (BioGRID) [PMID 33961781]; CDK11A (BioGRID) [PMID 33961781]; CYSRT1 (BioGRID) [PMID 32296183]; ESRP2 (BioGRID) [PMID 33961781]; FCSK (BioGRID) [PMID 33961781]; HAUS5 (BioGRID) [PMID 33961781]; HELZ (BioGRID) [PMID 33961781]; HNRNPL (BioGRID) [PMID 28611215]; HOOK1 (BioGRID) [PMID 26186194, 28514442]; HSF2BP (BioGRID) [PMID 32296183]; IQGAP3 (BioGRID) [PMID 33961781]; KLHL40 (BioGRID) [PMID 25416956]; KRT34 (BioGRID) [PMID 32296183]; MAP7 (BioGRID) [PMID 33961781]; PMVK (BioGRID) [PMID 33961781]; RGL3 (BioGRID) [PMID 33961781]; RICTOR (BioGRID) [PMID 33961781]; RTEL1 (BioGRID) [PMID 33961781]; STIL (BioGRID) [PMID 26186194]; TCF7L2 (BioGRID) [PMID 33961781]; TUBA1A (BioGRID) [PMID 33961781].
FBXL9P interacts with TUBGCP2 (BioGRID) [PMID 33961781]; VPS16 (BioGRID) [PMID 33961781]; VPS33A (BioGRID) [PMID 33961781]; WDR74 (BioGRID) [PMID 33961781]; ZNF655 (BioGRID) [PMID 32296183].